# MED31

Organism: Homo sapiens
Source: miEAA, NPInter mature

microRNAs (9):
hsa-miR-1306-3p, hsa-miR-142-3p, hsa-miR-145-3p, hsa-miR-340-5p, hsa-miR-410-3p, hsa-miR-425-5p, hsa-miR-5195-3p, hsa-miR-5590-3p, hsa-miR-6835-3p
